Organism: Mus musculus
Source: Rat Genome Database disease ontology annotations
Evidence codes: IAGP association of genotype and phenotype; IMP mutant phenotype; ISO sequence orthology

Genes annotated directly (6):
- Slc9a6 (solute carrier family 9 (sodium/hydrogen exchanger), member 6): ISO from ClinVar PMID:25741868
- Foxred1 (FAD-dependent oxidoreductase domain containing 1): ISO from ClinVar PMID:25326637
- Capn3 (calpain 3): IAGP from MouseDO; IMP PMID:10814721; ISO from CTD; 2 more
- Palld (palladin, cytoskeletal associated protein): ISO from ClinVar PMID:25326637
- Clasp1 (CLIP associating protein 1): ISO from ClinVar PMID:25326637
- Notch1 (notch 1): ISO from ClinVar PMID:25500235

Disease: autosomal recessive limb-girdle muscular dystrophy type 2A
An autosomal recessive limb-girdle muscular dystrophy that has material basis in homozygous or compound heterozygous mutation in the gene encoding the proteolytic enzyme calpain-3 (CAPN3) on chromosome 15q15.
Identifier: DOID:0110275
Synonyms: autosomal recessive limb-girdle muscular dystrophy, 1; calpainopathy; Leyden-Moebius muscular dystrophy; LGMD2; LGMD2A; LGMDR1
Parent terms: is a autosomal recessive limb-girdle muscular dystrophy
